Organism: Candida parapsilosis CDC317
Source: Gene Ontology annotations
Aspect: biological process
Evidence codes: IEA electronic annotation

Genes annotated directly (1):
- UBP13 (ubiquitin-specific protease): acts upstream of or within, IEA

GO term: protein K48-linked deubiquitination
A protein deubiquitination process in which a K48-linked ubiquitin chain, i.e. a polymer of ubiquitin formed by linkages between lysine residues at position 48 of the ubiquitin monomers, is removed from a protein.
Identifier: GO:0071108
Parent terms: is a protein deubiquitination
